Organism: Homo sapiens
Source: Harmonizome dataset HPA Tissue Protein Expression Profiles
Set type: tissue
Association: protein-tissue associations by differential expression of protein across tissues
Measurement: protein expression by immunohistochemistry

High expression (2278):
DHRS13, BMX, GPR153, IFITM1, SLC25A15, SLC25A2, APOBEC4, BSG, SHISA3, PTGDS, DCAF4, PLD3, ATRN, ELOVL2, ATP8A2, FAM241B, MSRB1, CERS4, HK2, KMT2D, ARL11, TIPE3, CENATAC, DCXR, C3orf38,
FBF1, RASGRP4, FRRS1, TNC, PNP, PIGL, SSR1, OXNAD1, ST8SIA5, CHCHD4, CST8, WBP1, DCAF1, SHTN1, HYPK, VRK3, CPT1C, GSR, PDE9A, TMEM52, RNF38, NPFFR1, SFT2D2, CXCL13, CIPC,
CHSY3, POFUT2, GDF6, SEC23IP, PLEKHG4B, ADAM7, NRCAM, CARMIL2, FTSJ3, ARSF, USO1, PLCXD1, RGS7BP, RERG, TRIM66, KHDRBS2, COMT, IPO5, TMED7, ENPP2, SOCS2, ZNF599, FKBP2, FAM13B, KLHL20,
RIBC1, LTBP4, TUBB2A, ANTKMT, SLC16A14, PPP1R13L, SYT13, ANKLE1, SERTAD4, KCNIP4, NAGA, C2CD2, SLC10A4, PRDM6, PROX2, SLC8A1, CEMP1, SLC9A1, EDDM3A, GABPA, SUSD4, EXOC4, PLEKHH3, WFDC5, ANKRD16,
SACK1F, NAP1L2, MAEL, RNF222, TNFRSF10C, SIAE, GPLD1, CCDC97, CCDC42, ADH5, MPRIP, SEC62, TMEM41A, TWSG1, TLCD4, GJA10, DUOX1, FUNDC2, ARMCX2, MEIG1, CEP78, N4BP3, MANSC4, PLP1, OIT3,
QPCT, ISYNA1, CRTAC1, SLC4A11, SLC25A17, TXNL1, NMT2, RNF40, GAS6, SMIM24, PIP4K2C, UBE4A, PLEKHM3, LRPAP1, MAMDC4, BZW1, CHD2, DENR, COPE, TIMM23B, SNX5, SMAD1, RNASE11, RNASE12, B4GALT6,
GTF2H5, RNFT2, TRIM3, SPIN2A, SPIN1, SMIM14, ADAMTS14, PCDHB10, GSX1, PCSK9, SPATA21, COX8A, ZRSR2, ABTB2, GLUL, WWOX, TMEM150C, GFRA2, MFAP3, TNKS2, CERS1, PKD1, DNAJA1, LMAN1, DEFB106A,
RCN3, PROKR1, AQP12B, AQP12A, TRAPPC2, CLEC11A, DEFB118, PTPN21, HIP1, CLTA, IGSF21, TICAM2, TMED7-TICAM2, METTL1, PTP4A2, PLEK, FAM81A, LPCAT2, KLHL29, LOC102724197, GGTLC1, SYS1, ERO1B, GGTLC2, CACNA1D,
UBLCP1, ITIH2, LDHC, ACTRT2, PTPRB, ENPP5, LRRN4CL, OR13C3, YIPF6, DEFB132, SPART, ZNF83, TWNK, KANK2, TMEM39A, PCGF5, NXPE2, CCZ1, BBX, MIGA1, VN1R4, PIM1, GDPD2, ABHD4, ANKRD42,
RHOU, SPECC1, CCNE2, SULT2A1, OR7C2, ZAR1L, PLS3, IL2, PARP11, TUBB2B, AKAP3, OXTR, UPRT, SLC23A3, USP12, PTHLH, USP46, HEBP2, EID3, MPST, RNF145, RAB43, DPP7, PRR16, SLC1A5,
CA14, SCN3B, GTSF1L, RNF220, METTL22, TUBB4A, EFCAB9, ABCD4, OR6K3, DERL2, VMA12, KLRB1, PTS, TUBB6, TUBB3, SPINK2, CST3, SEMA5A, VAMP1, GABRG3, SV2A, DACT3, CUL4B, CDH26, KCTD3,
MAN2A2, PI4K2A, VPREB3, NIPA1, LRRTM3, PRXL2A, SLC6A18, CEP152, GSTO2, ANKRD20A4P, SPDYE4, LDAF1, TMOD2, ZBTB7C, DEPDC1B, UBL4A, IL23R, SLC9A2, HINT1, LOC101926921, LOC102725420, SMIM1, ZNF689, PGAP6, TXNRD2,
STXBP2, CCDC93, RAB17, SPINT3, ZBTB17, ALG11, GALNT18, URB2, MC5R, KBTBD8, PAQR7, PLXDC1, IGFL2, VPS8, OR5A2, S100A7, NMRK2, OR6T1, TPD52L1, HMGCLL1, TNS4, TRAPPC5, LCMT1, EPHA7, CPEB4,
TPST2, SERPINF1, TMEM200C, FAM43A, EME2, LOC100128374, SH3BP5L, OSBPL10, RETSAT, RAB1A, MTERF4, ZFP36L2, DAP, CRISP1, HMHB1, KBTBD2, TRPC5, ECPAS, CDX4, IGF2BP3, TMEFF1, RP9, SNX2, IFIT3, SEMG2,
BCLAF3, SYBU, ANKIB1, CTU2, RFX3, WDR86, FGFR2, CNBD1, B4GALNT2, RETREG1, STOM, ZNRF1, CYP4B1, SETD6, STK40, TRIM65, VSIG10, MGAM, INTS4, FRMPD2, DNTT, WASHC2C, WASHC2A, ESPN, PROKR2,
KDM4D, ERLEC1, IL10, FAM162A, VPS26B, ABRACL, MROH7, ZNF770, CARD16, MAPKAP1, FAM111B, SLC71A2, SEC61A1, SEC61A2, MARK3, LGALS3BP, SLC5A6, AMELX, AMELY, NUDT4, MPZL3, UBA5, LANCL1, PDE4B, GIMAP2,
ZBTB25, METAP1, ATF6, RAB11FIP2, ZSWIM1, CIB4, TMC5, RTL5, ATCAY, RGS21, CCND1, HS6ST2, NUTM1, OXR1, KRABD2, TMEM128, NKAIN2, BST2, BRSK1, PHLDB2, ITM2B, NPC1, SGSH, ALMS1, CST11,
DICER1, SPTB, NDST2, PARP12, RCN2, CEP97, LAMTOR3, LCN10, ANK3, PDSS1, LYPD6, AR, TYSND1, AGTRAP, PACSIN2, OLFM1, HM13, PHLPP1, CAPN7, ANAPC10, HES2, S100A7A, CMBL, PPP1R3E, ECM1,
KLHL24, ZNF652, CLU, FAXDC2, MED28, ENTHD1, GUSB, MFSD11, WDR18, ZNF140, SAMD14, NDRG2, GOT2, NCCRP1, PCDHGB3, TUBGCP4, ADD1, HYAL1, MYO7B, VTI1A, TTC28, SCGB2A1, KAT14, SLC50A1, GLA,
CLEC2B, CPNE7, TPM4, GOLGA1, ARFGAP1, SLIT2, LOC100506302, SMPDL3B, TESK1, IGFBP6, TMEM170A, TF, SCLY, C21orf58, LINC01590, SMIM8, CDC42SE2, SKOR1, CSN2, LOC101927562, C4orf46, GLO1, SFRP2, TBC1D9, GALNT6,
NCAPG, SF1, GZMM, ALG2, RARS1, AFAP1L2, MAT1A, DNALI1, CLEC3A, ZNF875, OR1B1, NODAL, TMEM213, TFE3, BPIFB3, ADNP2, GPC3, TEKTL1, POF1B, SAMTOR, STAB1, DCTD, BORCS5, MAGEB4, SERPINA7,
CPNE2, AVPR2, IL12B, EFNA1, USP17L21, USP17L22, USP17L20, USP17L2, USP17L5, USP17L24, USP17L19, USP17L17, USP17L15, USP17L13, USP17L12, USP17L11, USP17L10, USP17L18, TAPBPL, TFAP2B, FLG2, GATA6, FASN, ALDH4A1, SPOCK1,
ZNF835, TMCO4, LETM2, KCNQ5, LAPTM5, PREX1, TBX3, SENP6, SORT1, KLHL30, ANXA11, KCNK16, ATP6V1E2, FLACC1, ANKRD9, EML5, EIF2AK3, ADGRA3, DPYSL3, PIGM, BIN3, RTBDN, BRINP3, C6orf58, RPS6KA6,
BAIAP2, ARMC5, EMC1, WDR35, PALM3, FOXO1, SOCS1, ALPL, SANBR, OR13D1, SIMC1, CRCP, SCARF2, TEP1, SMAP2, NOLC1, TRPM1, TRPM8, CTSL, OR4P4, FDXR, SUCO, SEMA4C, SLC16A1, BCAR1,
SF3B6, ARRDC5, GASK1B, TMEM38A, SLC9A6, TAPT1, ZNF671, LTF, MYO1B, HABP4, NME7, EEFSEC, SLC2A11, AHCY, PPCDC, CMTM8, CDK17, TMEM18, ALDH1A1, FAM169A, CRYL1, PTGES, SLC30A2, EIF4EBP3, CTAGE9,
MIA2, GRN, VNN3P, SLC39A4, CRIP2, MEGF6, SHE, NR1D1, ZNF541, PACSIN3, ADAMTS18, IRF2, FMR1, AKAP11, RIT1, YBEY, KLKB1, NUP62CL, NXNL2, ZKSCAN3, ZKSCAN4, SYT10, MAPKAPK5, EPHA8, PTPRH,
WRNIP1, THOC5, OSBPL8, FAM227A, CYP4V2, C19orf48P, PHGDH, CLIC4, RSAD2, SPPL3, VARS1, TRIM59, TBC1D22A, ADA2, ZNF576, STARD9, BIVM-ERCC5, HPN, TUBB4B, TCF7, SLC60A2, TMC8, NXPE3, RPS6KA5, CAPZB,
DDX59, TBC1D20, ERCC5, BASP1, SUN5, SLC46A2, PLOD1, PDIA5, ARVCF, NDUFAF8, C11orf21, SRD5A1, VAV2, SPATA2, LCP1, NRN1L, SLC5A3, PDIA6, NANOG, FUCA2, TNMD, HAVCR2, MMP10, FADD, SPOUT1,
TOP3A, GPHN, SLC31A2, ATP6V1G1, CENPM, TESMIN, SHLD2, TMPPE, LOC101928327, SPATA12, NXN, TMT1B, FAM107A, CEACAM7, CRHR2, CDC14B, LRRC42, LRRC31, DACH2, RNASE1, SLC22A12, SKA1, RRP8, EDIL3, LDAH,
ZNF397, SHOC1, DUSP15, ST7L, NFATC2, EIF4E3, PARK7, TXNRD1, TMPRSS11D, COG4, LOC102724038, TNFSF10, ZNF185, LZTFL1, SLC44A2, CLEC2D, GAMT, OR2AK2, DNAAF5, LARP6, HECTD1, FAT3, TBC1D16, IL23A, ZC3H12B,
GORASP1, SMPD1, ACE, SP140, LMNB2, CNEP1R1, WFDC9, ARL2, FUCA1, EMX2, TMEM87A, GALNTL6, DCST1, IDH1, ZNF19, GSTZ1, PDXK, SPATS2, ZNF396, PCYOX1L, CLDN1, MANBA, TPRKB, GRAP, SLC27A2,
TMPRSS4, ALDH9A1, VRTN, HS3ST5, OAS3, DOCK7, TRPM5, ABR, CEP85, PLAC1, SLC37A2, L1TD1, SLC38A11, HDC, HSD17B4, TGFB1I1, SHF, IL13, ADGB, TPBG, EID2, PTPRQ, RDX, ZNF165, SLAMF6,
CYP20A1, CD1E, GPR108, MID1IP1, ANKFY1, OR4K15, SEC22A, MRPL32, DDRGK1, GAREM1, FHL3, CLEC4F, ADCY10, ADAMTS5, MRPS15, COPS6, ZBTB41, GLYATL3, NHLRC2, ABCB6, DUOXA1, IZUMO2, FH, ZDHHC24, SCN9A,
PRSS23, USP14, ZNF287, TMEM247, TRPC6, ACTG2, SLC35F6, DBI, NABP2, IFT43, PPP1R3D, MFSD6, TMEM37, GGCT, ECI2, CHLSN, AZU1, KLC3, PRMT5, GALM, DAGLA, POU1F1, PROSER3, RAB9A, IRAK3,
PXN, MALRD1, CCR4, ZNF205, PCYT1B, HS2ST1, WDR89, CTAGE8, AMIGO2, CRACD, RFPL4B, SPINK13, PLRG1, ARMH1, MAGI3, AIF1, TMEM182, FAM47A, NUCB2, LPIN3, INHBA, SAPCD2, PLEKHA7, EFNA5, RNF10,
C14orf39, SNX17, KIFC3, PIGK, FAM174A, ANGPTL1, ATP6V1B1, BRD2, BANF2, TMEM245, TPD52L2, TMEM106B, KIAA0825, NRSN2, MAPK8IP1, RPAIN, LHFPL5, NAP1L5, GCN1, CCDC38, DNAJC1, LRCH3, PDZD11, AKAP9, RALGPS2,
CUL9, SAP18, CIDEB, NAV3, SLX9, SLC5A2, COPB1, TMEM63B, PPARG, FYCO1, GALT, ARMCX6, PSEN1, EXOSC8, TMPRSS2, KRIT1, ERLIN2, RPS6KB2, CCDC82, POLR2J2, POLR2J3, POLR2J, QRFPR, MUC15, ZKSCAN2,
CLGN, MAF, CIMIP2C, RAB9B, PRAF2, EDDM3B, PAGE5, PAGE2, PAGE2B, RTL8B, RTL8A, RTL8C, RXFP1, DSN1, PLA2G2D, ZNF846, LMNTD2, IRF9, SERPINA4, SPTLC3, RNF4, ZNF554, MAD1L1, PRELID1, CCND2,
ICOSLG, SPAG5, OLFML3, PRTFDC1, FAM131B, SPEG, SPEF1, GFOD2, PPDPF, ARHGEF33, CA11, MAGEA10, PKN1, DDI1, LMAN2L, UQCC6, SRC, DDX21, LRRTM2, SRPK2, NRK, MYO18B, EPHA6, DOK4, PGF,
NPC2, GLOD5, GAA, WDR77, MAPK8IP3, TTBK2, CASP16P, P2RY2, CAND2, LRTM2, TSLIG3A, TGIF2LY, TPP2, PARM1, SNX9, HMGCL, TBC1D26, SMYD2, RPN2, GNAZ, AIFM1, PITPNA, PITPNB, ABCA3, CEACAM19,
DOCK8, PGS1, ASB10, REC8, RNF41, LNX2, SNX1, NUCB1, FOCAD, TMED10, CPSF4L, ZNF132, HIPK1, MS4A18, SNAI2, HYLS1, DPY19L3, CNR1, NSDHL, ASAH1, C1RL, BTBD3, ASMTL, CLMN, ENSA,
SLC22A5, COL19A1, CDK5RAP3, SLC3A1, VPS29, TECPR2, CHMP2A, PRRT2, EIF4G2, HMGXB4, TMED8, TAMALIN, DGAT2L6, CLK1, LAMB3, ST3GAL1, ZNF813, IFITM3, IFITM2, CENPE, GFM1, NHP2, DISP1, ZDHHC18, ROPN1B,
ZDHHC7, NXF3, DBN1, MARS2, SCAMP5, PRICKLE2, NNMT, GDI1, OR6P1, GSTM3, TMEM68, GMPPB, LMF1, DNAAF11, SLC7A6OS, DCDC2, USP28, GBGT1, MAP3K5, YIPF4, LIX1, ARL13B, ACTR3C, GOLGA6L2, ZC3H12C,
HSPD1, DYNC1I2, HSPA1A, ELF2, LIMCH1, FBXO8, SLC6A3, DUSP5, CACNG3, SELENOP, VSTM1, PSAPL1, TMPRSS9, RCBTB1, INPP5A, SCUBE2, STX17, SMARCAL1, OR51Q1, NHERF1, PKNOX1, OGN, FKBP7, CCPG1, P2RY4,
UCHL3, CTPS2, GET3, NOSTRIN, NPIPB8, PRRX2, REEP5, WASL, HSPA1B, ZFPL1, NPIPB15, CLDN5, CRTC1, PDS5B, ITGB5, ITPK1, TENT5C, DNAJC18, YWHAQ, SPINDOC, KATNBL1, ING4, MAPT, ACSL5, NOL4L,
CHID1, MYOG, PNPLA1, COPZ1, GRK4, BRD3, CCDC144NL, SLC9A8, TMX1, MPND, TMPRSS15, ORM2, OOSP2, HLA-DRB5, EPRS1, NLRP10, HPRT1, KCNJ16, LDLRAD3, RABL6, ZNF502, NREP, FAM170B, SLITRK4, SLC36A1,
NAALAD2, CSRP1, CSRP2, SRSF7, ZIC1, TSLIG3B, ODAD1, CCDC171, GBA2, TCIRG1, FAM131A, DCAF12L1, LYPD5, NUFIP2, BSND, AEBP1, KRCC1, C6orf118, FOXC1, KIF5C, LTB, TUBA1A, CCIN, MAN1A2, TTC39A,
NPHS1, WFDC2, CTTN, ZBTB37, ASAP2, TRAK1, ZNF227, BTG1, PRICKLE3, MIR8085, SLC27A4, TRAF3, RNF121, PPIP5K2, SCGB1D4, RAB11A, TOX3, ERICH2, AURKAIP1, RPS12, PHEX, FRMD7, RAB3IP, KRT9, CASP8,
UTP14A, TAF8, NDE1, KLHL31, CHRDL1, KCND1, ING3, HCK, PSAT1, GOSR1, AFTPH, IFNAR2, STRN4, VAMP7, HS3ST1, APRT, LINGO3, LRP12, LGI2, NEU1, HIKESHI, RNF144A, SWAP70, PLXDC2, XPO7,
TOR1AIP2, USP48, KRT7, FMC1-LUC7L2, TSR1, PRKCSH, ZNF346, HHIP, MLST8, CDKN1A, VKORC1L1, POMP, CDH22, VTCN1, TENT5D, ASB2, KLHL8, WDR12, CILP, RNF215, SLC17A5, EFHC1, PID1, FUOM, SNX21,
CEP350, JADE3, ARMCX3, PRXL2B, BBS1, MASP1, COA1, PRKAR2B, PFKL, MIR4640, CCDC124, EAF2, ZCCHC2, DNAJB7, NT5E, ZNF365, TNFSF14, DCAF12L2, RAB25, SHMT1, LRRC75B, PKHD1, C5orf52, DNAJC17, RGS16,
MYO6, GALNT12, ARFRP1, RNASEL, ESYT2, ZNF507, TRIM15, RASSF4, GDI2, GARIN1B, LNPEP, REPS1, ZNF532, APOBEC3C, EDNRB, FCRL5, FBXL8, CFAP77, MTURN, ZBTB5, STX12, NOP16, SUGCT, TXNDC5, DHFR,
TTLL4, PIP5K1A, KRTAP25-1, TIFA, ECH1, TCTN2, CNIH2, FHOD3, SHROOM1, SNX4, MAP10, GAN, SYT14, SIL1, CKAP2L, RNF26, SUPT7L, CSF3, CCAR2, LTA4H, RAB14, B3GNT5, RAD54L, SULT4A1, GAS1,
ANKS1A, MAU2, ARID1B, C15orf32, PLGRKT, LAGE3, DEFB108B, TTC17, CXXC5, SRSF9, TMEM209, COA6, HIRIP3, PGAM1, PGAM4, PDLIM1, CTNNA1, CTSB, HPS6, MELTF, FAM20A, MAN2B1, SLC35B3, ITPRIPL1, TM9SF2,
CFAP20, PCP4, HGSNAT, CTSA, SFMBT1, STK3, SLC4A8, ATP7A, FETUB, PROCA1, MIF, C4orf33, TRIM22, MRPL30, TTC39B, THAP10, NSUN2, ALG13, CTAGE1, ALCAM, PRSS37, APLNR, SLC30A3, OS9, FOXQ1,
VIM, NEURL1B, CCP110, CLRN2, SLC20A1, SLCO4C1, NUDCD1, GLG1, SLC25A12, RNF113A, LINC02868, ANO1, BTBD8, TBCD, BSCL2, TRAPPC12, B4GALT4, EPX, DNASE2, SMPD4, JAM3, TRANK1, ASNS, ZNF445, ACTBL2,
ARHGAP18, WDTC1, TYW3, EMP2, MAG, WDR3, TAC1, ACOXL, ATP9A, GJB1, MCAT, INTS6, PTDSS2, MORN3, PLAAT5, ADGRG2, C6orf15, ZDHHC13, ZFP90, ST3GAL4, LZIC, SMLR1, TMEM242, PPAT, IL1RAPL1,
CNTNAP3, DOCK6, ZNF579, PRDX2, NPIPB11, KLHDC3, PHF19, ENAH, SRPK1, RASA2, PUSL1, GREM2, LARP1B, PLCXD2, ZBTB45, CLVS1, PDAP1, SUPT4H1, TNPO2, UGGT1, RINL, STAC2, PTDSS1, IFFO2, GPR88,
PHF12, LRBA, MRPL49, DSE, ERC1, VAC14, HOXB7, E2F4, CEP170B, TCEANC2, MORN1, IDH3A, MYO18A, RNF14, SLC25A31, CTSV, HSPA2, SKOR2, PRDM2, PARP2, NAMPT, TGFBR3, SFRP5, XYLT2, IRGQ,
BCAS4, CDHR1, WDR33, DSCAML1, ZNF34, DYNC1I1, TDRD7, ZNF510, PIP, ZNF200, GPR135, IL27, CAMK1, LRATD2, PGGT1B, CLASRP, VPS39, DTNB, C1QB, RGS22, TMEM141, GPR156, GINS3, FKBPL, NOMO3,
BCAP31, SPINK6, MKS1, CNOT12, P3H2, EDEM2, EPCAM, SMAGP, MTARC2, RBFOX1, ARAP3, PXMP4, AHSA2P, UBA1, VDAC3, NPIPB3, NPIPB4, CDV3, WDR75, NIM1K, LIF, NEMP1, MRPS31, KRT5, CASS4,
DNAJC13, FHIP2B, ESRP2, EDC4, DOK1, ICA1L, B4GALT2, MTHFD1, CCDC47, HLX, GARIN1A, FES, NHLRC3, TIMM17B, EPHA1, UBR7, NAT1, STRAP, TUBA1B, TESK2, AGR2, TMEM123, UBXN6, KCNA5, PLXNB2,
GIGYF1, QDPR, FCAR, SPATA20, KRT24, NKPD1, DAND5, SRR, LRRC34, IL17RC, HOMEZ, LMAN2, DMRTC2, SF3B4, MAPK9, ZNF341, STIM2, TTC8, AGA, ARHGEF28, ALG1, CCDC126, EPS15L1, ATP5F1B, ACTG1,
CSTF1, TRPV2, BABAM2, DRG2, TOR1A, TAF1, SETD9, IDH3G, IFT25, HLA-E, PTPN14, EDEM1, CD47, PIWIL3, FAM135B, ISG20L2, PRY, PRY2, SNX10, TLR3, NPIPA5, NPIPA7, NPIPA1, NPIPA3, NUP133,
CCNG1, SORBS3, SLC8A3, TMEM125, BCL7A, CTNNA3, ZNF84, LINC01555, FIP1L1, NIPAL4, BPIFB6, UBAC2, KCNJ4, ALAS2, DAPL1, LPAR3, ALK, ABCB8, MAPK15, BARD1, GPR132, AMDHD1, TADA2B, IFT70A, MIR3620,
ADM, EFNB2, ADA, PPA1, ANGPT1, SPAG16, VMA22, POP7, ARHGEF17, RBM23, CAMK1D, WDR54, YIF1B, BLTP1, ZC3H11D, METRNL, GK5, KCTD7, ERP29, XAGE3, SS18L1, GEMIN2, ARHGAP44, ESS2, ERAP2,
FKBP3, EXOC3L2, SRCAP, ADAMTS4, SSX2IP, FAM20C, FASLG, CCDC68, MIR9-1HG, ATP2A2, OR4X2, TSNAX, GPR162, SLC39A8, NCR2, PRICKLE1, CDK16, PTGR2, SLC17A2, PRMT2IP, RSL24D1, AXIN2, SYAP1, PDZD4, ARL8A,
CDH6, ZBED3, SLC16A9, ZNF395, TRIM58, EXTL2, CGN, TENM1, SIRT4, LCORL, EIF2B3, ITM2A, GSC2, POU6F2, HMGB3, QSOX2, PAX4, RELA, VIT, MYDGF, ADAM8, AGPS, TSPYL5, HPGD, PON2,
PDZK1, PRKCD, SH3BP1, SLC7A14, MYOM3, SETDB1, EIF5, ARHGAP22, SLFN11, FAP, FJX1, SSR3, ZNF860, EVX2, PRKAB2, FRAT2, MCHR1, QRSL1, HEXB, STK11IP, GLRA2, DEAF1, GIMAP8, TMEM41B, SLC26A4,
PDIA3, PAPOLG, UMAD1, OSTN, HSDL2-AS1, TXLNA, LYSET, MS4A6A, TRIM44, FARP1, NCOA5, PMM1, C2CD2L, ENPEP, ZMPSTE24, SPIDR, IQSEC2, BAP1, MIPEP, PPP2R3C, TNFAIP3, MICAL2, SLC66A1LP, ZFAND1, CLPSL2,
KDSR, RAB3GAP1, PCNX2, MBD3, MRPS24, KIAA0753, ZNF513, IFT70B, MYO1D, POC1B, UNC5B, HID1, PLEKHA3, EFCAB7, TRIP12, TRIR, LIPI, USP15, ANKS4B, GAPDH, BIK, ADAMTS10, CATSPERB, MGAT5B, UNC13C,
DDOST, ZHX3, STX2, NIPSNAP1, MEST, POLR1D, GRB7, THBS1, PREB, ITPR1, RAB12, EBAG9, PARD3, PKP4, TTC32, CT83, WEE1, NAA15, ADI1, TGFBRAP1, KRT8, NUDT19, ADAMTSL5, MAB21L3, WDR64,
EIF5A, ANKS6, IFI27, SERPINB13, DUSP10, BTNL2, PFKFB2, CFAP36, CIAPIN1, ANKRD30B, ITGA2, SDF2L1, TERB1, RAB39A, MBOAT2, BBS9, MAN2C1, RBM3, CCDC181, RSPH4A, SEC31B, ZNF322, PCGF1, MAS1L, TMED2,
CILP2, EIF3C, INKA1, PSKH2, NLRP13, EHF, IFT20, SLC35F2, SKA2, MRPS28, FAM180B, ZC3H14, UGGT2, ZBTB48, OSCP1, PROM2, PAXX, CA10, NSUN6, NEXN, B3GALT5-AS1, GPR137C, NHLH1, LINC01565, EFNB1,
KRT38, P4HTM, CHRNB1, GLS2, SYNJ1, SSUH2, RITA1, DSCC1, ZNF394, EIF3K, NUP43, ARFGEF1, ELSPBP1, SIN3B, CYP11A1, UTP14C, LONP1, CTAGE6, LACTB2, VIPAS39, LRRN3, EFL1, BCHE, PCSK5, SLC25A21,
BTN2A2, WTAP, ZNF70, RNF175, SLC5A1, RADX, LGMN, PLOD2, LIG3, ZDHHC14, SPCS2, COPA, TIPRL, REPIN1, ICMT, RAB11FIP5, CREB3L2, C4orf36, UBASH3B, SLN, C18orf32, SLC5A9, OR2AE1, IVL, LOC102725520,
U2AF2, RASL10A, MARVELD2, FBXO34, CFAP90, VMO1, SERPINF2, MOSPD2, CCDC158, NARS2, UQCC4, CRELD2, TUBB, ACTMAP, EMSY, AKT2, TANC2, NEO1, RICTOR, P4HB, RPRML, LYSMD4, DUSP12, COPB2, NUP107,
CCDC117, TSC22D2, SEC61G, SUMF1, LRRD1, SLC25A1, MRPL35, LSM14B, PACS1, SLC11A2, PIPOX, ZNF155, EMC9, FADS2, PLEKHF2, KDM4E, HEG1, ATP6V1H, B4GALT3, ANKRD13B, COX10, CD40, PABPN1L, DEPDC4, VHL,
KANSL1L, MICALL2, ALDH3A1, ATRX, POU6F1, RALY, TBC1D12, FDPS, RANBP3, KICS2, RSPH14, RRM2B, SH3BP2, EMX1, BRWD3, APPL1, SLCO5A1, EGR4, CRIP1, SPATA31F1, B3GNT3, CALCOCO2, CTAGE15, CERK, DCUN1D3,
NYAP2, FLVCR2, CBR1, NAGLU, COA5, NUDT17, SEZ6L2, TRIM67, ITIH5, MARS1, CHCHD10, CCDC160, PPARD, ZBTB3, ZSCAN12, SEPHS2, AKAP8L, LARP4, DMTF1, TM9SF4, TAS2R38, FXYD7, VAPB, PLPPR4, PRR7,
SERINC4, TTLL12, LRP5, MORN4, IL17RA, MME, OAZ2, TMX2, TASP1, JOSD1, STKLD1, RTRAF, NSUN5, AP1G2, TMEM165, UTP18, TAF1D, DCAF11, DDX46, EIF3CL, PTTG1IP, PARP8, STXBP3, SLC44A4, RAB30,
ABI1, ANGEL1, ZNF428, PRRT3, SPCS1, GNG12, NELFA, CD59, ILRUN, TOM1, ALKBH1, KANSL2, TCF25, PSMA7, CYB561, APC, FRMD3, TPP1, ATXN7L1, GPR3, SLC6A8, FCHSD1, ACAT1, PATL1, TMPRSS3,
HDDC3, TRAF6, SYT8, KIAA1191, ZBTB20, ADGRF4, CHPT1, CRH, SLC2A7, HSPB1, PVRIG, LYG1, INPP4B, SSH3, RETNLB, SSC5D, KHDRBS3, SALL1, MX2, S100A1, ANKRD13C-DT, IP6K3, DHX38, NAV1, TBC1D19,
BANF1, SAMD4A, CNPY2, CSRNP2, PDCD7, GALNT7, CRYM, CYP2R1, SEPTIN4, SACK1G, VPS28, LIPT2, ID4, DDO, CPXM2, DOCK11, SARDH, GARIN5A, FIBP, SCAMP4, FYB2, RPL38, S100Z, DRC12, PIWIL4,
CFAP119, GTF2F2, ASXL3, PWP2, CEP19, TOGARAM1, FNDC3B, RANBP2, TSPAN33, TTLL3, PRPF8, SRGAP1, HEMK1, PEX14, ATP5PD, HOXA5, FLII, GRK5, DKK4, AK8, FAM217A, ACOT6, PRIMA1, ZNF461, MAGOHB,
FCHSD2, ERGIC1, LSM6, MCUR1, RASA1, RPL26L1, INIP, ABCD3, RNGTT, PHF13, MAGOH, TVP23C, TVP23B, PEX2, SPINK8, PAPOLA, THNSL1, MESD, FAM177A1, CAPNS1, SLC3A2, CYSLTR2, YAP1, PIK3IP1, TTF1,
ASCL3, STX5, PMF1, EFHD1, SNORD21, TTPAL, PROM1, TMT1A, MOCS3, NAXD, ARL4D, PCYT1A, LAMP2, DNAAF1, CDAN1, SERTAD2, HDIP1, TBC1D4, IRX6, LRRC28, PPM1K, DGCR8, AP2M1, SLX4, PSMD2,
UROD, NUP58, PDIA4, GSDMD, SCAI, PLEKHM1, KCNJ3, CTSF, SLC15A1, CEP89, CYB5D2, FEN1, DPP3, PRRC1, SLC44A3, HNRNPLL, BAG1, GM2A, ZBED4, TNFRSF11A, SELENOT, SLC26A1, CCDC61, GALNT1, SUSD5,
ITPRIP, PPIL4, VAV3, SNRPD3, CLCN4, MAST2, SOWAHB, KCNRG, DMTN, KCNMA1, EEF1AKMT1, PPP1R10, CCT5, ETV3, TMEM255A, ZNF354A, VEPH1, RPF2, MED18, POM121, ERI3, ZNF569, ERN2, AIF1L, PFN2,
ENKD1, SLC30A1, LINC00254, LIMA1, TRAPPC3, SEC13, ITGB1, COL28A1, FGFR1OP2, SNCG, HSF1, CDC42BPG, ATP5F1C, NKAIN1, CST9, UTS2B, IRX2, STARD10, TM2D1, CLDN7, FDFT1, CHEK2, UFM1, XPNPEP3, HTR1F,
TCP11L2, GPM6B, ARL6IP4, LINC01620, TMEM229B, TAFA3, PHLDA2, ECRG4, KRT34, KRT33B, KRT33A, CALM2, IRF7, OTOL1, HAT1, CMTR2, SYT9, GLIS1, PLD2, ABITRAM, ACOT11, POP5, NIN, POLR1G, MIR1915HG,
TGM3, CMYA5, FCRL3

Low expression (659):
NDUFC1, NR1H4, BCL10, DNA2, COX11, CDR2L, NDUFAF2, NDUFV3, TMEM160, CRX, GDF5, ALDH1B1, GLIPR2, PLAAT1, NHS, MAN1A1, CD200, MRAP, LYLDT1, PSTK, FBXO44, SMIM29, UTP23, NUDT22, AVPR1B,
RFESD, LOC388210, BPNT2, ZMYND11, CSNK1G3, GINS4, TMEM8B, LETM1, RORB, CXCL14, RWDD2A, MRPL14, COMMD1, STK35, TDRD12, CYP46A1, SCLT1, RIC8B, CEP290, ROGDI, DHTKD1, MT-CYB, MMP25, RNF148, JAZF1,
BAZ2B, FAAP100, CHRNA1, SMDT1, SPIRE1, ZNF804A, AQP11, DIRAS2, RASSF8, NUDT21, FAM187B, CIT, MOCOS, LOC101930059, H1-0, GATA2, OSGEPL1, FAM153B, FAM153A, MTG1, NIT2, MRPL50, H1-3, SLC38A4, TOR4A,
SGK1, ATG3, SP3, MCU, MTFR2, RPL39L, NDOR1, LOC102723386, MANSC1, PPOX, CIBAR1, MAPK1, TRMT112, ATE1, CDC20B, ARL16, CISD1, ANKRD30A, P4HA3, CCNYL1, CAPN3, PLCL1, UBE3C, MGAT4A, RGS10,
SDHA, RNF113B, UTRN, F7, ACTR6, NOL8, PRDM14, ADAD1, OTOF, LATS2, SNRK, TRIM49C, KCTD4, CD101, TNFRSF17, AP3M2, ELP4, TMPRSS11B, NDUFAF4, MUM1, IDH2, KRTAP24-1, TRPT1, BICC1, NDUFC2-KCTD14,
NDUFC2, PLA2G5, PIGA, C2orf66, AP1S1, ARMC6, C5orf34, WDR59, CD1B, OTUD5, LIME1, DVL1, HADH, PTGES2-DT, TDRD9, LRRC61, THRA, AASDH, NDUFB9, MINPP1, PRELID2, OR2D3, MAP3K7CL, BCKDHA, KIFC2,
PACC1, DAPK1, MRPS17, TNFRSF13B, MCIDAS, RERGL, LMCD1, LRRN4, PLP2, MVB12B, IMMT, XK, KANSL3, P2RY11, PPAN-P2RY11, UXT, CHCHD3, NLN, PPM1F, TRAIP, KRR1, FNDC1, PGP, IFNAR1, MAML2,
UNC5D, PTGIS, PLK5, EHBP1L1, SPANXC, SPANXA1, SPANXD, SPANXB1, DEDD2, NAA16, DDB1, MCM6, SLC22A16, LSM7, STX11, RABL3, TOMM5, TSEN54, PUM2, ACTR2, PLPP2, LRRC2, CES5A, OGA, NADK,
UBFD1, CNTNAP1, DGKQ, PSMG3, FXYD6, C15orf40, ZNF641, HLCS, LEUTX, TSEN34, CCDC191, STMN1, SERP1, SERP2, ZDHHC15, LIMK2, IDNK, UQCC3, GSK3A, EIF2D, HYCC1, PRR30, TEKT4, MDH2, MIX23,
GNB5, PNPLA5, ZNF598, OCSTAMP, KIF20B, DDIAS, CRYBA2, LLGL2, SNX33, NUDT9, LRRC49, TRPV4, ULK4, ZNF366, UBAP2, RTN4IP1, LRIT3, NHSL2, SLC6A9, PWWP2A, ZNF304, RTCA, CES2, ATP11AUN, DEFB133,
PTGES2, FER, KCNMB1, NUBPL, ANKRD50, WBP1L, XPOT, THYN1, PDCD1LG2, DRC11, DUT, RPL21, ZBTB26, TIMELESS, PJA2, KCTD9, SACK1H, RHEBL1, PNISR, SPHKAP, JADE1, PPIAL4G, PPIAL4D, TMEM150A, NLE1,
RPL4, ETFA, DPP10, SECTM1, LPCAT1, C12orf76, CDC50A, SHISA5, ZC3H10, SDR9C7, VEZF1, ADGRF1, ZIM3, RRP36, NFKBIB, SLCO4A1, KRTAP22-2, NAPEPLD, FZD4, ICA1, DGKA, SAMD10, TOX, TBR1, IFT88,
COX5A, TRIM52, PLPPR3, DAAM2, BSX, FAM9B, C8orf44, CFAP53, GLRB, JSRP1, CCDC148, MRPS18C, CLPX, PALM, PRPS1, SLBP, NMNAT2, IBA57-DT, H4C16, ARL14, ETF1, SNU13, C9orf40, BEAN1, CDK19,
DTX3, SGCZ, TCHP, NXPH1, THADA, ARHGAP33, FAM180A, EDAR, MPZL1, ZNRF3, LARP1, AGBL1, GRK2, EXOC3L1, SECISBP2L, PHB2, ANKRD12, PRMT2, PRRG3, POLR3C, TINAG, ECSIT, SNX18, NELL2, EREG,
DHRS12, ZNF581, SP110, ZC3H7A, ZNF81, MRPL37, MTBP, MPL, DDX56, PRAM1, SOBP, SLC67A2, TAF1A, SNORA57, COL25A1, KCNN3, CDH4, YBX3, MTX1, SSX5, SSX7, SSX3, SSX1, TRIAP1, LRRC74B,
PTCD2, ZNF324B, METTL27, RNF170, TNK1, CETN3, LOC102724825, EIF2AK1, ADO, SLC10A7, DOK7, LAMP5, COQ3, SCNM1, MAFF, FZD8, CDC42SE1, RBM12B, CACNA1B, SLC30A6, PRKRIP1, SLC6A15, TPH1, CD86, IQUB,
EPS15, MBLAC2, ASPHD1, CAPN12, CEP63, SACK1B, PEX26, STIP1, BTG3, AFF3, VAMP5, PLAC9, COLGALT2, KCTD6, ACADVL, ELK4, KYNU, GRIK3, MGST1, DMRT2, CITED2, SNX7, KLHDC10, MMP16, F5,
TMEM71, ABCB7, SETD7, IGFBP3, RECQL4, TET2, ZNF333, SLC1A4, LDLRAP1, PHLDA1, CD300LD-AS1, INSRR, DCAF4L2, TLE2, GIMAP5, SMG7, CCRL2, NDUFB4, CLCA4, NFKB2, TMTC3, MYEOV, ARHGAP11A, CDON, NPY1R,
TRPM7, SLC19A3, IL4I1, LOC81691, PDE6D, LINC03040, LILRB5, ACSM4, ZMAT2, IL18RAP, QRICH2, C11orf86, TAF4B, C1orf216, GCDH, WNK1, WFIKKN2, RINT1, DLAT, ELMO2, IL7R, PDE8B, BMS1, RASGEF1A, RAB3D,
DHODH, SIT1, TBC1D1, TST, CTHRC1, CERS6, SS18L2, DST, VSTM2L, COL5A3, PBDC1, SORCS3, CENPH, PDCD5, AGAP4, AGAP11, AGAP9, UPK3B, SPIC, PAQR9, SRF, LOXHD1, PSMD4, OR5T1, GABRR2,
CMSS1, CAPN13, POLE3, GTF3A, EPB41L1, ANGPTL5, TBC1D21, RXRG, SEC24B, AMBRA1, CHADL, PLCL2, ST7, ZNF540, NAAA, ZNF248, PPCS, ZNF750, METTL15, ADPRH, PCOLCE, CORO7, HSFX2, CORO7-PAM16, CFAP141,
RFC1, BBS4, SLURP1, CXCR1, RUFY1, OTUD1, USP4, MPV17L, ZUP1, NECAP2, DPH2, LYG2, SOS1, TMEM260, NUDT16L1, IGSF1, WDFY3, FBXL13, CFAP157, ACER2, RNF39, ABCC3, AARS1, AOC2, TARBP1,
GEM, PLCE1, CYTH1, CHD7, KIF21A, IFT122, USP6, SPATA6L, ZNF490, CAB39L, GJB5, PTER, SLC27A6, LONRF1, DGLUCY, RAPGEF4, HADHA, SEMA3F, JAML, NPR3, CD163L1, ARHGAP10, RBM38, GLCCI1, PM20D2,
CD151, C14orf119, MGC39545, POLR3B, KSR2, ACBD4, ABCF2, REX1BD, TEKT1, GPR176, HSD17B14, VIP, PGLYRP4, HSPE1, LDLRAD2, CCDC106, SPG11, SLC45A4, TNFRSF14, MGC34800, PAG1, SLAMF9, MYNN, TSPAN14, SLC5A12,
NOP2, NDUFV1, DIAPH3, ARHGAP32, EIF3E, SULF1, IMMP1L, C1orf141, PRPF4, NDUFB3, INTS6L, ACOT9, TNFSF18, BNIP2, AURKB, MCUB, TEX2, PPP2R2B, PHYKPL, CEP164, LILRA4, TREX2, SAC3D1, MAF1, IFNGR2,
POFUT3, GALC, WNT2, GOLGA7, GOLGA7B, SLC47A1, KRTAP23-1, PCDHB8, PEAR1, ACSM6, ANXA2R, ZSCAN32, HRNR, PRSS48, PRR23E, PP2D1, BTN3A1, EMCN, KPNA5, SLITRK2, ACSS1, CC2D1A, OR51E1, KCNJ8, RALB,
BHLHE40, MYO7A, XKR9, GJB2, KCNE5, TM2D3, OAT, CRIP3, LHX6

Set: epididymis
A system of ductules emerging posteriorly from the testis that holds sperm during maturation and that forms a tangled mass before uniting into a single coiled duct which is continuous with the vas deferens. (BRENDA Tissue and Enzyme Source Ontology, BTO_0000408)
